Organism: Mus musculus (genes given as human orthologs)
Source: Harmonizome dataset MPO Gene-Phenotype Associations
Set type: phenotype
Association: gene-phenotype associations from phenotyping studies of knockout mice
Measurement: association by various assays depending on phenotype

Genes (45):
- TPH2 (tryptophan hydroxylase 2)
- STAT5B (signal transducer and activator of transcription 5B)
- SMPD3 (sphingomyelin phosphodiesterase 3)
- MBD5 (methyl-CpG binding domain protein 5)
- SPR (sepiapterin reductase)
- ERCC1 (ERCC excision repair 1, endonuclease non-catalytic subunit)
- GPER1 (G protein-coupled estrogen receptor 1)
- NCOA3 (nuclear receptor coactivator 3)
- HTR2C (5-hydroxytryptamine receptor 2C)
- FTO (FTO alpha-ketoglutarate dependent dioxygenase)
- GALC (galactosylceramidase)
- GHSR (growth hormone secretagogue receptor)
- MEX3C (mex-3 RNA binding family member C)
- SUCO (SUN domain containing ossification factor)
- LHX3 (LIM homeobox 3)
- PDYN (prodynorphin)
- SOCS2 (suppressor of cytokine signaling 2)
- NPY6RP (neuropeptide Y receptor Y6, pseudogene)
- SLC39A14 (solute carrier family 39 member 14)
- SLC13A1 (solute carrier family 13 member 1)
- FGF21 (fibroblast growth factor 21)
- THRA (thyroid hormone receptor alpha)
- ESR1 (estrogen receptor 1)
- DRD2 (dopamine receptor D2)
- GHR (growth hormone receptor)
- PTPRS (protein tyrosine phosphatase receptor type S)
- GHRHR (growth hormone releasing hormone receptor)
- TP53 (tumor protein p53)
- CDO1 (cysteine dioxygenase type 1)
- RIMS2 (regulating synaptic membrane exocytosis 2)
- SIRT6 (sirtuin 6)
- MARK2 (microtubule affinity regulating kinase 2)
- ZMPSTE24 (zinc metallopeptidase STE24)
- FOXL2 (forkhead box L2)
- ITPRID2 (ITPR interacting domain containing 2)
- OPA3 (outer mitochondrial membrane lipid metabolism regulator OPA3)
- TUT4 (terminal uridylyl transferase 4)
- RASGRF1 (Ras protein specific guanine nucleotide releasing factor 1)
- SAFB (scaffold attachment factor B)
- MTOR (mechanistic target of rapamycin kinase)
- HNF1A (HNF1 homeobox A)
- THRB (thyroid hormone receptor beta)
- IGF1 (insulin like growth factor 1)
- DUOX2 (dual oxidase 2)
- GHRH (growth hormone releasing hormone)

Set: decreased circulating insulin-like growth factor i level
reduced blood concentration of this polypeptide hormone with growth-regulating, insulin-like, and mitogenic activities (Mammalian Phenotype Ontology, MP_0004701)
Link: http://www.informatics.jax.org/searches/Phat.cgi?id=MP:0004701
